# PPIase cyclophilin

Organism: Homo sapiens
Source: Enrichr library Pfam InterPro Domains
Set type: genes whose proteins contain a domain or belong to a family
Resource: ftp://ftp.ebi.ac.uk/pub/databases/interpro/

Genes (20):
PPIF PPIL4 PPWD1 PPIAL4C PPIAL4G PPID PPIL3 PPIG PPIL2 PPIL6 PPIB NKTR PPIH RANBP2 PPIC PPIE IPR002130 PPIL1 PPIA CWC27
